NOB1 (Homo sapiens): relations recorded in MSigDB transcription factor motif sets

NOB1 has its expression controlled by FOXF2; HSF1; LMO2; MAZ; NRF1; PAX4; RUNX2; SRF; STAT5A; STAT5B.